GO term: endolysosomal toll-like receptor signaling pathway
Species: Macaca mulatta
Database: Gene Ontology annotations
Description: The series of molecular signals initiated by a ligand binding to an endolysosomal pattern recognition receptor (PRR) of the toll-like family. PRRs bind pathogen-associated molecular pattern (PAMPs), structures conserved among microbial species.
Identifier: GO:0140894
Synonyms: endolysosomal pattern recognition receptor signaling pathway
Parent terms: is a cytoplasmic pattern recognition receptor signaling pathway
Child terms with annotated genes: toll-like receptor 3 signaling pathway (9); toll-like receptor 7 signaling pathway (5); toll-like receptor 8 signaling pathway (3); toll-like receptor 9 signaling pathway (11)
Aspect: biological process
Evidence codes: IEA electronic annotation

Genes annotated directly (3):
- TLR9 (toll like receptor 9): involved in, IEA
- TLR8 (toll like receptor 8): involved in, IEA
- TLR7 (toll like receptor 7): involved in, IEA

Further genes annotated to more specific terms (16):
- HAVCR2 (hepatitis A virus cellular receptor 2)
- IRAK1 (interleukin 1 receptor associated kinase 1)
- IRAK4 (interleukin 1 receptor associated kinase 4)
- IRF1 (interferon regulatory factor 1)
- IRF2 (interferon regulatory factor 2)
- IRF5 (interferon regulatory factor 5)
- MYD88 (MYD88 innate immune signal transduction adaptor)
- NR1H4 (nuclear receptor subfamily 1 group H member 4)
- OAS1 (2'-5'-oligoadenylate synthetase 1)
- PIK3AP1 (phosphoinositide-3-kinase adaptor protein 1)
- SCIMP (SLP adaptor and CSK interacting membrane protein)
- TICAM1 (TIR domain containing adaptor molecule 1)
- TLR3 (toll like receptor 3)
- TNIP2 (TNFAIP3 interacting protein 2)
- TRAF6 (TNF receptor associated factor 6)
- UNC93B1 (unc-93 homolog B1, TLR signaling regulator)
